Gene set: HP_ABNORMALITY_OF_THE_MUSCULATURE_OF_THE_UPPER_LIMBS
Species: Homo sapiens
Database: MSigDB 2026.2.Hs, Human Phenotype Ontology
Description: Abnormality of the musculature of the upper limbs
Exact source: HP:0001446

Members (304):
PSAP, ALG14, RPL15, VPS37A, FGD4, EBF3, SGCD, KIF1A, KLHL41, GARS1, DNAJB6, SBF2, CHRNA1, RPS10, SPG7, COL6A3, MT-TE, NDC1, PAX1, KAT6A, ASH1L, PPIB, SYNE2, PDK3, MUSK,
ANXA11, TIMM8A, SGCB, OBSL1, VCP, RBSN, HSPB1, TSEN54, PLIN4, WARS1, SPRED2, SMN2, TRIM2, PTPN11, GDAP1, TFG, SLC52A3, TNNT1, CYP7B1, OPA1, RPS17, BAG3, GALC, NGLY1, SQSTM1,
BICD2, MYF6, SPTAN1, KCNJ2, POLG, INPP4A, COMP, DSTYK, TNR, EIF4A3, FRG1, ALG2, C19orf12, CHCHD10, FLNB, TSEN15, SLC12A6, PAX3, ALS2, HNRNPA1, GNB4, ATP2A2, COLQ, FILIP1, JPH1,
RPS26, INF2, EYA1, GIPC1, MT-CO1, UBAP2L, CLDN11, NEFL, CCDC8, DNM1L, SPTLC1, FKRP, TCAP, RAF1, FBXO38, MYOT, MYMK, REEP1, HMGCR, BIN1, SNUPN, TSEN34, TBX5, HEATR3, VWA1,
ITGA7, CEP126, CADM3, REV3L, FBLN5, MYH7, KBTBD13, GFPT1, EMD, STIM1, JAG1, AAAS, RPS7, SCN4A, MPV17, SELENON, PRR12, FKTN, GBF1, ADSS1, SLC25A4, DHRS3, TRIO, RBM8A, PLXND1,
RTN2, RPS20, NUTM2B-AS1, TRPS1, MT-CO3, HOXA13, LEF1, RPL18, HMBS, RFC4, SLC25A21, HMGCS1, FHL1, SMPX, TSEN2, LAMB2, SPEG, ANO5, BSCL2, POMT1, CAV3, GTPBP2, NEFH, MATR3, KIF5A,
LRIF1, PRX, DUX4L1, MAP3K7, SVBP, CAPN3, ABCD3, SGCG, CRPPA, SLC5A6, POGLUT1, TRPV4, TNPO3, HSPB8, RAD51C, TOP3A, NOTCH2NLC, ARHGAP19, RRM1, TNXB, RPL27, COL6A1, COL6A2, MFN2, TBX3,
RPS19, SLC39A13, CPOX, KANSL1, COL13A1, PMP22, MYL2, TUBA4A, GATA1, RPS28, LDB3, RPL35, TSR2, GMPPA, FLNC, HSPB3, PNPLA2, TIA1, LAMA2, SMCHD1, RPL8, SGCA, LMX1B, IDUA, COL12A1,
TK2, DNMT3B, CSGALNACT1, ADAMTS15, SIGMAR1, ATP6V0A2, CUL7, SMN1, MYMX, PUS1, TPM3, FBXW11, RPL9, RPL11, EMILIN1, TRAPPC11, ADA2, HNRNPDL, LRP12, SYNE1, DNA2, FBN1, DYSF, COX18, TTN,
FLNA, BRAF, DNM2, CFL2, MYPN, HARS1, RPL5, MB, RPL26, RPL35A, KY, RPL31, GYG1, SALL4, FXN, MPZ, NAA60, ALX1, SEPTIN9, JAG2, RYR1, LMNA, MTMR14, TWNK, KLHL9,
RPS29, MORC2, RPS15A, PLEC, SEPSECS, PYROXD1, DCTN1, RILPL1, CPLANE1, ITPR1, GMPPB, FGFR2, HK1, HACD1, DMD, RYR3, RRM2B, ABHD5, COQ7, ITPR3, PLOD3, TMEM43, HINT1, DUX4, GNE,
LGI4, YARS1, TGFB3, OBSCN, DST, ACTA1, RPS24, LIPE, MAP3K20, TOP2B, GDF11, SPG11, TPM2, NDRG1, MARS1, MYH2, SCO2, MYBPC1, MTPAP, LPIN1, ALX3, DPAGT1, TRIM32, PPOX, POMT2,
POLG2, GJB1, NEB, RPS27
